Organism: Homo sapiens
Source: ChEA3, ReMap ChIP-seq library
Content: genes near the strongest ChIP-seq peaks of the factor, merged over experiments

Putative targets (1453):
CIRBP, MIDN, CIRBP-AS1, FAM174C, ATP5F1D, MIR483, AHSG, CBARP, IGF2-AS, IGF2, FTL, IGFBP1, LRRC45, SLC16A3, PIM3, CENPX, MIR6787, IRF2BP2, MIR6821, ASPSCR1, AFP, SLC34A3, TUBB4B, XBP1, TLCD1,
NEK8, APOB, SNORD4B, SNORD42A, EFNA2, SNORD4A, MLLT6, H3C10, SERPINA1, MIR4734, RNF224, H2AC13, SNORD42B, H2BC13, EPHA2, BAX, RPL23A, CYSRT1, H2AC14, MIR5188, H2BC14, FGFR3, RAB34, TCEA2, SOX18,
UBC, CTDSP1, RNU6-927P, RNF208, MIR26B, MIR4726, RAC3, SERPINA2, CIMIP2A, MIR3188, JUND, CISD3, H4C11, RNA5SP440, KLF6, AURKB, ZFP36L1, STPG3, DUSP6, PROCA1, LINC00184, ABALON, HSP90AB1, DCXR, H2AC7,
H2BC7, H3C4, LINC00324, SERPINE1, STPG3-AS1, ZFP36L2, ZMYND8, H4C5, NEAT1, TTYH3, FGL1, TRAF4, LINC01126, CAPN10-DT, CAPN10, BCL2L1, TMEM278, MIR4638, TRIM41, IQCN, SNORA50C, SNORD104, SNHG25, LINC02139, CCDC57,
MIR4647, NELFB, ETFB, LINC01770, H4C12, RN7SL353P, ANKRD65, VWA1, FETUB, NOTUM, SMAD7, IER3, HES1, SPHK1, PRPSAP1, DEPP1, CLDND2, BORCS6, IER3-AS1, SNORD95, INF2, FLOT1, DDIT4-AS1, C20orf204, SNORA73B,
SNORD96A, GPRC5C, SNORD35A, DDIT4, SNORD34, NPB, SNORD33, SNORD32A, KLF16, EEF1A1, MIR4530, RPS11, RPL13A, SNORA73A, SLC35B2, TNRC18, SNORD35B, PLEKHG2, MOGS, WBP1, GSE1, KDM6B, EMC9, ALYREF, ZFP36,
H4C4, PSME1, SHC1, MIR4710, GSN-AS1, CKS1B, IGFBP6, SEPTIN9, SNHG3, SLC16A5, RNASE8, RCC1, ANAPC11, MRPL20, ID1, MIR7703, MIR4258, MIR3193, SMAD3, INO80B-WBP1, SOAT2, INO80B, H2BC8, RN7SL657P, RACK1,
ARHGEF40, SPRYD3, RNF31, H2AC8, NDRG2, MIR150, PSME2, FITM1, TRIM47, ANKMY1, U2AF2, NKG7, LYZ, HYAL3, NAA80, LSM4, MRPL53, VIL1, DHRS2, WBP2, IER2, TRIM7, STX10, MIR3189, MIR4692,
H3C2, MRPL28, CLDN6, LRP5, PPP4C, H2AC4, SCARB1, SLC38A2, SNORA10, APOA2, FASN, TNFRSF12A, SNORA64, THOC6, PCYT2, MRPS23, NDUFB10, HCFC1R1, CCNL2, REXO1, KAZALD1, HNRNPF, ALB, CCDC106, TMEM37,
H2BC15, RBCK1, RN7SL215P, RPS2, HCG20, SNHG9, STK40, SNORA78, GPR35, FLAD1, SAE1, RNPEPL1, PCM1, CLDN9, TTC31, RPL3L, TUBB, CCDC142, ZC3H4, HLF, H2AC15, SNORD3J, NDOR1, ROCK2, TMEM203,
RNF151, RNU6-450P, IRF2BP1, IFRD2, GPR108, FCER1G, TRIP10, MIR21, ZNHIT2, MRPL49, H4C2, MIR6791, VAMP5, FAU, PYGO2, NR2F6, FLT3LG, CARHSP1, LINC02280, CBX4, SERPINF2, AMBP, STC2, HEXIM1, MDC1,
FAAP20, EFNA1, GDF15, POLR2E, RNA5SP448, LINC01836, HYAL1, TOMM40L, APOC1, TNFRSF14-AS1, H2AC6, TNFRSF14, H2BC4, SLC50A1, GRAMD1A, SLC11A1, SSTR5, BCL3, LINC00523, GYS1, SSTR5-AS1, RNF181, LRP1, LINC01977, STAT6,
RUVBL2, TPRN, RARA-AS1, TBX6, DLGAP1-AS2, FCGRT, RTKN, HMGN4, H2BC3, HJV, ENO3, PGAP6, SNORD48, SNHG32, LINC00261, HEXIM2, PFN1, FIBP, TM7SF2, DUSP1, SNORD52, TBL3, HLA-DMA, APOC3, LINC01556,
ALDOA, LENEP, C3, HYAL2, MIR5187, APOE, SIRT7, MIR5787, H3C3, CCDC85B, BRD2, ARHGDIA, GPS1, ZNF581, TMEM107, MAFG, NTMT1, MILIP, GNAI2, RNASE7, TMEM88, DUSP9, NRL, ZNF580, RFNG,
LINC01962, SEMA3B-AS1, SEMA3B, CTSW, ARHGAP45, PLXND1, MIR6757, DHRS3, DCAF11, WDR90, LINC01348, SNHG19, LRRC25, SNORD60, DPM3, AXIN1, TRAF7, C1QTNF8, PCK1, RNA5SP383, SRC, PCGF2, MIR6751, EFEMP2, H1-0,
H4C1, LSMEM2, FOXA2, PER1, NFKBIE, EXOC3L4, MT-TG, MT-ND3, MT-TR, MT-ND4L, MT-ND4, MT-TH, MT-TS2, MT-TL2, MT-ND5, SLC25A25-AS1, PCBP1-AS1, MIR6872, TRIM8, TNS2, NHERF1, MT-CO3, MIR3615, ERN1, HSPA1B,
RAB17, JUNB, GPX4, SNORD118, NPM2, MT-ATP6, DLGAP1-AS1, CHKA, APOC4, APOC4-APOC2, MT-ATP8, MT-TK, LSM10, APOA4, VAV2, GCAT, RHOF, DUS1L, C6orf47, CYB5D1, MT-CO2, FKBP2, FGF17, MT-TD, MT-TS1,
C6orf47-AS1, SLC25A11, SOX9, MT-ND6, IRF9, H3C1, MT-TE, RNASE4, MT-CYB, MSL1, ANG, OR6S1, HS1BP3-IT1, TUBB3, RNF167, VAMP2, USP39, MYADML2, H2BC17, APOA1-AS, RPL41, ZC3H10, ESYT1, RASSF7, LINC01089,
LMNTD2, MCRIP2, MT-CO1, MT-TY, MT-TC, LASP1, ARHGEF1, ARID3A, PBXIP1, FOXQ1, MT-TN, MSRB1, MT-TA, NME4, H2AC17, TMEM150A, IGF2BP1, MT-TW, H3C12, NR1D1, ZBTB7B, HPCAL1, C9orf50, PDLIM2, METTL26,
SETD1B, RABL6, PLD1, TACC3, MT-ND2, MT-TM, MT-TQ, MIR4651, MIR5684, MT-TI, TMEM129, ABHD14A-ACY1, YPEL3, CLIC1, TUSC2, RNASE11, ZC3H3, MT-TT, LBX2-AS1, KIF12, MSH5, PCBP4, MIR6883, VEGFB, CCDC183-AS1,
TMEM212, MSH5-SAPCD1, MT-TP, DNAJC4, RN7SKP175, SREBF1, SNORD49A, SNORD65, SNORD49B, SYVN1, MT-ND1, MT-TL1, LDLR, YEATS4, CCDC183, SNHG29, SNORD83B, CDC34, ORAI3, CFL1, IL17RC, PHF23, MIR8085, CDK3, MIR661,
GABARAP, SNX33, RARA, PYCR1, BAG6, FBXL19-AS1, FBXL19, SETD1A, CTSB, LRP1-AS, RNU7-26P, BICDL2, LBX2, ISG20L2, MYL11, CUTA, APOM, OCEL1, PLCXD1, MRPL24, CTSZ, METTL25B, NCOA4, CSNK1D, TBC1D10B,
NOL4L-DT, H3C6, HSPG2, DECR2, CSNK2B, MIR612, FOXF2-DT, RN7SL513P, HSD3B7, MRGBP, ABHD14A, SKI, IMP3, TRIM52, ACY1, MIR6813, ABHD14B, SKIDA1, PPP1R14B, TRIM52-AS1, MLLT10, TUBB1, APOC2, PSMB3, IGFLR1,
PTGES2, H1-1, RNU6-882P, PTGES2-DT, SNORD83A, TRPT1, ABHD17A, MIR22HG, ARMC7, ARHGEF16, ACP2, SYNGAP1, DUSP28, APOA1, MT-RNR2, GASAL1, RNASE13, MT-TV, RPL23, NR1H3, TMEM72-AS1, NUDT22, ZNF48, DMTN, RNU7-1,
INS-IGF2, UNC13D, PHF1, PCBP1, SNORA21, RASSF4, C12orf57, CD79A, ANXA2R, WDR81, RENBP, GREP1, GPANK1, INS, PLK3, SNORA70, PTPN6, IL17RE, LINC01132, ADGRG6, DHDH, PSENEN, OGFR, MT-RNR1, U2AF1L4,
RNY4P36, GZMM, MT-TF, TPGS1, IKBKG, TOMM40, OGFR-AS1, ARAP1, ACTN4, PIH1D1, MIEN1, SNORA21B, SAMD14, DVL2, CD2BP2, RN7SL66P, ELP5, DYNLT4, CCDC117, ALDH16A1, RN7SL126P, SLC25A33, SNORD17, PGAP3, MUS81,
DDAH2, PLCB3, ZHX2, LIN37, GSDMD, ZNF628, ZNF512B, NOXO1, GFER, MIR210, PGPEP1, MIR4728, UCKL1, SNHG10, FOSL1, MED29, CTDNEP1, STARD10, PA2G4, BTBD19, MIR210HG, RN7SL752P, NHERF2, PAF1, TMEM141,
ZBTB45, RNU6-993P, GPT, SCARNA13, SLC33A2, GLRX5, HSPA1A, LINC00677, TCIM, ZNF22, LINC01970, RNVU1-6, PGAM1, COASY, RRP12, EHD1, HSPA1L, PRM1, PTBP1, HSD17B1, GRB7, MISP, HS3ST3B1, EPN1, ZNF22-AS1,
RN7SL525P, TNFAIP2, LINC01719, NEU1, PRM2, SNTB1, TRIM28, ZNF784, G6PD, PRCC, ACOX1, TRIB3, TEN1-CDK3, TEN1, ZNF367, RNU6-866P, TRIM27, VEGFA, SNORD43, BSG, NR0B2, PNPLA2, DEAF1, RPL10, PRM3,
SERPINF1, ZNF672, ZNF629, ABHD16B, MGME1, RNU4-27P, SNX5, RNU6-384P, LINC00880, JAG1, SLC38A3, AJUBA, TMEM134, ERRFI1, C8orf58, BAZ2A, MIR22, RHOT2, LTO1, LIM2, MMP25, GAPDH, FOXA3, H1-2, TNP2,
GIP, PFAS, EPOP, P4HB, MRPS18B, MMD, SLC17A9, TMEM151B, H2BC5, GSK3A, PCGF1, MC1R, NAA10, MXRA7, HES7, CAPNS1, ERF, MMP11, CTC1, ARHGAP4, ENO1-AS1, CHCHD10, ENO1, SURF2, SURF1,
MDC1-AS1, MIR192, ADAMTS4, SNORA52, KHK, PPP1R10, DIDO1, GID8, WFIKKN1, RPS9, MIR194-2, PPP1R9B, EMILIN1, SYMPK, SLC29A1, TXNRD2, TRIB1, H2BC6, MLX, H1-4, PIDD1, RGS19, RPLP2, UPK2, TSEN34,
SMARCA1, MBOAT7, TPD52L2, AKIRIN1, VAMP8, ARHGAP12, MICALL2, GGCX, COMT, IRF2BPL, CMIP, MIR6797, PRDX3, CST3, MYADM, RPL3, BCL9L, OPRL1, MIR4754, PTPRH, SURF4, MIR324, PRDX2, RPS5, LY6G5B,
STKLD1, LINC01270, PSD4, BCAP31, ABCD1, ATAD3C, KISS1R, PUSL1, NQO2, UCKL1-AS1, LINC01011, SLC7A6, MIR6807, CAPN15, MIR5587, SERTAD1, MIR4292, LSM2, NOL3, RFK, LINC01714, MADCAM1, DLG4, MIR194-2HG, LINC00235,
MIR4761, OST4, BEST4, ZNF213-AS1, C2orf68, GP1BA, TPX2, ZNF837, HNF4A-AS1, GPR137, ENTPD2, CRELD1, PKMYT1, PLCD3, NPDC1, ACTN1, ZNF692, POLR2I, GLRX, ACAP3, CCNL1, FTH1, CRACR2B, ACTN1-DT, SNORD36C,
SPAG7, VASP, SYNGR3, MIR6886, CDS2, PLIN2, NDUFS8, PCNA, ALOXE3, BLOC1S4, MRFAP1L1, NDUFS2, NAGLU, HSF4, MIR4492, SLC27A5, C22orf15, NRM, AURKAIP1, RNU6-304P, SNORD36A, JPH4, RNF225, SFXN3, DPP9,
LRRC56, PDZD7, KYAT1, SAMD10, PLEKHG6, RN7SL636P, ACTB, LRRC8A, ATAT1, HRAS, TRIM65, SNORD36B, REC8, NAT14, SERTAD3, TLCD3B, S100P, POR, COPS6, CD7, SARDH, RN7SL219P, ORMDL3, ODC1, KMT2B,
ACBD4, H2AX, PPP1R18, CHMP2A, PCIF1, KDF1, MIR7113, SLC37A4, CSKMT, SNORA57, C11orf98, ATF4, ZNF3, PATZ1, ID2, ERBB3, ACADVL, RAB26, ID2-AS1, MIR33B, CBX8, LINC01521, CP, ZNF487, MIR181D,
MIR3176, TFEB, MIR181C, GADD45B, MIR4691, SNORD24, NPW, SNORD59A, MIR6726, MBNL3, ZNF598, NDUFA11, TBCB, RPL27, AJM1, LINC02288, FBLIM1, MIR6777, HDAC11, KRT18, LDHA, MIR25, MIR2392, PRPF6, MIR548H2,
MTSS1, JUN-DT, MIR93, C19orf84, LINC02481, H4C13, MIR1915HG, PCK2, MIR106B, VMAC, JUP, LYPLA2, HDAC11-AS1, NAGPA, STX1B, CDC42BPG, NAIF1, SLC25A25, MIDEAS, ISOC2, TFAP4, ADSS1, MIR6775, SLBP, WDR74,
RNU2-2, ZNF213, LOXL4, H3C11, ALG1, RECQL4, JUN, GBA2, ATP5F1B, JMJD6, METTL23, RGP1, UQCC3, RHBDF2, LGALS8, RHBDL1, GATAD2A, LRRC14, AP4M1, MCM7, H1-6, ATN1, MIR6864, RASSF1-AS1, MIR6727,
TM4SF1, TM4SF1-AS1, TNFRSF1A, MIR1915, TLCD2, PHRF1, VSIG10L, PMVK, EMD, SLC25A34-AS1, TSC2, SNORA3B, RPL7A, KRT8, SNORA80B, LRTM2, RNU2-4P, LBHD1, FAM99A, MIR6865, TPPP2, PRR35, MED22, RNU1-7P, RNA5SP200,
LAMA5, SEPTIN1, DDB2, TRPV2, MIR3646, TRADD, PDE4C, INTS5, H1-5, ERBB2, SHH, TMBIM1, NTHL1, TLX2, GANAB, FBRS, IER5L, TMEM52, FBXL8, MKNK2, CNOT8, SLC39A14, PHPT1, SLC17A7, MYMX,
GPATCH3, SNUPN, RCOR1, SPMAP1, PGC, SNORA3A, C2CD2L, MINDY1, VEZF1, NUDC, COL9A3, PRUNE1, CFAP119, SH3BP5L, FUT7, R3HDM4, IFFO1, TMEM253, TCIRG1, RNU6-930P, IL4R, MIR6728, RPS25, TRNP1, ELL2,
TOR4A, IFI35, MIR3124, MIR6717, KLF9, NR1I3, UBE2M, TRAPPC4, LINC00910, MARF1, NDE1, MIR484, LINC01554, RNASEH2A, PRR15L, HMBS, BAD, ATP5F1E, TAFAZZIN, MAP3K8, LINC01816, PLXNB2, H2AC16, MZF1-AS1, RN7SL391P,
JAGN1, GALE, SPRY4, NBR1, ANXA9, ZNRF3-IT1, SMPDL3A, RPL29, RPS16, LINC01775, MIR1908, RNF40, HSPB6, MAP3K11, PCNX3, NTRAS, CDKN1A, LINC02560, IL40, BRCA1, CLPTM1, PROSER3, LAMB1, CCAR2, MIR200CHG,
PLA2G15, OLMALINC, SYNJ2-IT1, SSC5D, SUPT5H, SWSAP1, TEDC1, TAF6, CNPY4, ADAMTSL4-AS1, RN7SL600P, RN7SL473P, HNF1A-AS1, LRRC23, LY6G6C, PDGFB, KIAA2013, SPATA2L, CBX2, TM4SF5, LLGL2, MIR6750, LINC00570, ALDH3B1, PNPO,
RHOC, RANBP3, SEMA4B, LINC02324, SPRY4-AS1, HNF1A, SHMT2, SP2-AS1, MIR200C, INHA, GALR3, ZCCHC3, CCL20, SOX12, TOB1, PLTP, STUB1, RPS21, FAXDC2, FLNA, DNASE1L1, RNU6-850P, SNORD22, MCL1, KIAA0232,
ATP5PD, PIGQ, NHLRC4, ANKRD13D, RNU5E-6P, SLC39A4, CRABP2, CLIP2, MIR6832, BHLHE40-AS1, LINC01273, MIR141, EIF4B, NANOS3, RN7SL546P, H4C3, BABAM1, MXRA8, GRK2, RTN2, MIR3159, ACAA1, TXNIP, MMP25-AS1, MYD88,
MYPOP, MAPKAPK3, HM13-AS1, EPOR, MAMDC4, C20orf181, RN7SL346P, STX5, BHLHE40, MIR4505, RPL27A, SLC43A3, CISH, ZNF584, HMOX1, FERMT3, PANDAR, SNORD30, ESRRA, SOCS1, BPIFB2, KAT8, GLTPD2, TMEM82, OR1F1,
MAFK, MIR3132, RN7SL688P, VMO1, CD151, TGFA, GPR152, ABCB6, CAPS, PLOD1, FBXL15, MALAT1, TRIM31-AS1, ABCC3, COXFA4L2, PEDS1, OBSL1, PEDS1-UBE2V1, CABP4, RXFP4, PSD, SH3BP1, TMC6, TMC8, PTTG1IP,
CHPF, POLR2G, LINC01173, CPSF1, POLR2H, GSDMB, TMEM198, CLCN2, DOCK6, SNORD84, SNORD117, EGFR-AS1, AGT, MSMP, CASC3, ABCA2, OVOL3, LRRC8E, LMNB2, MIR6088, MIR4482, GSTO2, MATN3, MBLAC1, ABT1,
PPP1R13L, SNORD28, MIR6853, SERPINA5, TOB1-AS1, GRK5, APOA5, POLR1G, CATSPERZ, AGRN, C6orf136, CALML6, LINC01485, BCKDK, MFSD11, EEF1G, MYL6B, BBC3, SERPINA4, LINC02012, SNORD27, TLN1, KCNK4, MADD, CHDH,
CLDN7, CREB3, DDX39B-AS1, IL17RB, RNA5SP463, TUT1, LRRC3C, TXN2, CD19, DDX39B, ADM, RAB11B, SACK1G, ZNF865, AMPD3, FAM3A, RASSF1, SNORD26, SDC4, VPREB3, PRXL2B, TBC1D22A, TRMT112, PRDX5, MIR4999,
CXXC5-AS1, GADD45A, RNA5SP473, AIP, ARMH1, H6PD, ANKZF1, ZMYND10-AS1, SNORD25, RAB11B-AS1, ATG9A, LGALS8-AS1, FAM50B, TPI1, TMEM53, MIR636, RNU2-23P, GAS5-AS1, HMOX2, HDDC3, SLC25A22, IL32, USE1, SNHG1, ZNF497,
CIC, PRR14, CRIP1, WDR46, MIF4GD, VARS1, SERPINB1, PFDN6, DVL3, PPM1N, SLC3A2, H2AC21, BOLA1, CCN2, EIF4A1, ENO2, MIR6834, UBXN1, ZNF775, GRK5-IT1, SLC6A19, LINC02166, MTA2, UNC45A, RIN1,
TMA7, CERS2, H2AC20, CCDC51, SMIM1, EGLN3-AS1, ASXL2, RABEP2, UPK3A, CAMK2N1, RPS19, MIR3655, NDUFA2, MIR4257, REPIN1, H2BC21, ITIH3, ATAD2, NAV2-AS3, GNAT1, GGA1, PRKCG, TYMP, SNORA48, IK,
CORO1B, SECTM1, RN7SL471P, SCO2, CSF1, KCTD14, LINC02908, ACTG1, PKLR, PANO1, MIR4645, IER5, MAP1LC3B, ANGPTL8, NDUFS7, ZNRF3-AS1, TAF6L, FOXJ3, FIZ1, NTAQ1, SRSF2, RFC2, ZBTB37, MIR6737, MSMB,
RNU5E-4P, MIR6747, MTUS1

Transcription factor: ETV4 (ETS variant transcription factor 4)
